# TG(24:0/16:0/20:2n6)

Organism: Homo sapiens
Source: Harmonizome dataset HMDB Metabolites of Enzymes
Set type: metabolite
Association: protein-metabolite associations by manual literature curation
Measurement: association by literature curation

Genes (34):
APOA1, APOA4, APOA5, APOB, APOC3, APOE, CD36, CEL, CES1, CETP, CPT1A, CPT1B, CPT2, DGAT1, DGAT2, LIPA, LIPC, LIPE, LIPF, LIPG, LPL, MGLL, MOGAT1, MOGAT2, MOGAT3,
MTTP, P4HB, PLB1, PNLIP, PNLIPRP1, PNLIPRP2, PNPLA3, PNPLA4, SLC27A1

Link: http://www.hmdb.ca/metabolites/HMDB47064
